# tyrosine catabolic process (GO:0006572)

Organism: Rattus norvegicus
Source: miEAA, GO Annotations indirect mature

microRNAs (1):
rno-miR-133a-3p
